# GO0045765 regulation of angiogenesis

Organism: Homo sapiens
Source: miEAA, miRWalk GO mature

microRNAs (56):
- hsa-let-7a-5p
- hsa-let-7e-5p
- hsa-miR-1-3p
- hsa-miR-100-5p
- hsa-miR-101-3p
- hsa-miR-103a-3p
- hsa-miR-10b-5p
- hsa-miR-122-5p
- hsa-miR-1226-3p
- hsa-miR-124-3p
- hsa-miR-125a-5p
- hsa-miR-125b-5p
- hsa-miR-128-3p
- hsa-miR-140-5p
- hsa-miR-143-3p
- hsa-miR-148b-3p
- hsa-miR-155-5p
- hsa-miR-16-5p
- hsa-miR-186-5p
- hsa-miR-192-5p
- hsa-miR-193b-3p
- hsa-miR-196a-5p
- hsa-miR-199a-5p
- hsa-miR-199b-5p
- hsa-miR-200a-3p
- hsa-miR-205-5p
- hsa-miR-20a-3p
- hsa-miR-21-5p
- hsa-miR-214-3p
- hsa-miR-215-5p
- hsa-miR-218-5p
- hsa-miR-221-3p
- hsa-miR-26a-5p
- hsa-miR-26b-5p
- hsa-miR-27b-3p
- hsa-miR-296-3p
- hsa-miR-30a-5p
- hsa-miR-32-5p
- hsa-miR-320a-3p
- hsa-miR-326
- hsa-miR-331-3p
- hsa-miR-335-5p
- hsa-miR-34a-5p
- hsa-miR-365a-3p
- hsa-miR-370-3p
- hsa-miR-503-5p
- hsa-miR-520h
- hsa-miR-532-3p
- hsa-miR-548d-3p
- hsa-miR-559
- hsa-miR-744-5p
- hsa-miR-9-5p
- hsa-miR-92a-3p
- hsa-miR-92b-3p
- hsa-miR-940
- hsa-miR-98-5p
